# TERB1 (telomere repeat binding bouquet formation protein 1)

Organism: Homo sapiens
Source: ChEA3 tissue library, endocrine glands
Content: genes co-expressed with the factor in samples of this tissue

Co-expressed genes (300):
RP11-266L9.1, MGAT4EP, DNAJC5G, FHP1, SHC1P2, DNMT3L, ACTG1P19, ANP32BP3, RP11-467L19.8, RP11-603B24.1, RPL23AP28, RPS3AP1, RP11-123M21.2, RP11-366M4.17, RP11-138H8.4, HSPD1P11, SPO11, HERC2P7, RPL12P34, RP11-1072N2.2, RP13-580B18.2, OR3A1, OR13C3, RPS24P17, RP11-560B16.5,
OR8B6P, CXorf58, PAX3, GARIN1B, PCDHB17P, HORMAD2, GNMT, ENSAP1, AC098831.4, HMGA1P3, OR8B7P, GABARAPL3, SLC8A3, RP3-514P16.1, DRGX, RPL23AP62, RP1-89D4.1, DDX50P2, RPS4XP9, MTMR8, IL10, HNRNPA3P12, RP11-295H24.3, SMC1B, SH2D1B,
ARSG, AC108039.1, SYNGR4, PRG4, AC008686.1, DCAF4L2, SPATA22, AL928654.7, RP11-6B6.3, RP5-1107A17.2, RPS15AP12, AL360294.1, CACNG2, LAMB4, RANP4, AC006335.11, UBTFL9, RP11-567M21.3, RP11-592N21.1, TCP11, TBX6, LINC03042, DBNDD1, RP11-65N13.6, FAUP2,
ANKRD16, RP3-399J4.2, IL40, NANOGP1, RPS24P13, RP11-129B9.1, NPM1P35, RP11-277P12.6, DRC7, TPI1P1, RPSAP18, CYLC2, CCR6, RAD51AP2, PXDNL, RP11-177B4.1, CABP4, RPL6P25, HOXD10, FBXO45, PCDHB5, RUNX3, SVOP, RLN2, FLG2,
BACH2, SLC7A13, PAGE2B, TNNI3K, TPM3P9, RP11-349N19.2, RBM8B, SUGT1P2, RP11-257K9.8, BEST2, SCN11A, DUX4L19, IL12B, ZDHHC22, RP11-149F8.3, AC115617.2, RPL23AP24, RP11-307L3.2, AXDND1, FH, PCDHB18P, NANOS3, HORMAD1, RP11-1113L8.6, AMER3,
CHST5, DNAH3, ANXA13, VIL1, RP1-27O5.3, ACSM6, GVQW1, FMNL1, RPL5P12, C3orf70, ARHGAP42P5, REEP1, CKLF-CMTM1, PHAX, AL592183.1, TMEM39A, CTB-159G17.4, H2AC1, TEN1-CDK3, TEN1, FGF23, RPSAP74, SLC22A3, TP73, DDX50,
CFAP210, LRRC37A9P, SUN3, NPAP1P3, PRRG3, HTATSF1P1, TPM4P1, GABRP, MTND1P32, KLRK1, RP11-290L7.5, TFB1M, RP11-680E19.1, LINC00933, ANGPT4, RP11-43P5.1, SPIB, SRGAP1, RPSAP29, SLC25A48, RP3-499B10.3, ADH6, ETFBKMT, APELA, TRIM16,
TP63, BCAT2, FHIT, CNDP1, P2RX7, PRAME, CLN8, C22orf46P, RPS6P21, SEPTIN12, CCNB1IP1, LPAR4, SLC6A20, BUB1, FADS6, CH17-5A7.1, ANAPC15, B4GAT1, LYPD4, RP5-890O15.3, AC009487.6, MCTS2, AC073055.2, DIS3L, CEP126,
AADAT, LUZP4, PRR16, RP11-290O12.1, RBFOX3, USP9YP3, APOBEC3G, RPGRIP1, RPS6KL1, TMEM150B, RPL31P2, RP5-828K20.1, C12orf60, NCR1, TAFA3, CFAP410, DNAL1, YWHAQP5, RADIL, RP1-34L19.1, G6PC1, PCDHGA10, C1QBP, TRABD2A, RP11-113I24.1,
ZNF790, TBC1D3P2, RPSAP53, GALNT4, UBTFL11, OR51E2, AC000367.1, C10orf67, ONECUT3, SPEF2, CHRNE, CCDC28A-AS1, TMEM109, AC006509.7, ZNF490, SOHLH2, GPR85, OTUD6A, KCNMB1, SUSD5, RP11-29O13.1, DNAJC21, EGLN3, CPAP, RP11-324H7.1,
SCGB2A2, TUBD1, FAM221B, RP11-111M22.2, PNPLA5, RP13-93L13.2, KCNJ15, RP11-484L7.1, SPAG8, FBXO27, RASGEF1B, POU5F1, MOGAT3, TEX11, SALL4, MCOLN2, CALM2P2, RP11-38O23.4, PHACTR1, PIPOX, NOG, RP11-941H19.1, NEIL2, RP11-762H8.2, AC026248.1,
FDXACB1, RP11-462B18.1, GMFB, HIF3A, OTC, PDGFA, POLR3H, CCDC158, ZNF354C, RGPD3, MIXL1, SKOR1, RP11-492D6.3, EXOSC6, GP2, PLD5, GALK2, C3orf18, RP11-694O4.1, SENP7, RPL23AP15, UPB1, HMGN1P14, EML6, ARHGEF26
